# monocarboxylic acid transmembrane transporter activity

Organism: Sus scrofa
Source: Gene Ontology annotations
Aspect: molecular function
Evidence codes: IBA biological aspect of ancestor; IEA electronic annotation

Enables the transfer of monocarboxylic acids from one side of a membrane to the other. A monocarboxylic acid is an organic acid with one COOH group.

Genes annotated directly (1):
- SLC16A8 (solute carrier family 16 member 8): enables, IEA; IBA

Genes annotated directly: enables, IBA (7):
SLC16A14, SLC16A6, SLC16A5, SLC16A4, SLC16A11, SLC16A9, SLC16A13

Genes annotated directly: enables, IEA (6):
LOC100156854, SLC16A1, SLC16A3, SLC16A7, SLC6A11, SLC6A12

Further genes annotated to more specific terms (24):
- ABCD1 (ATP binding cassette subfamily D member 1)
- ABCD2 (ATP binding cassette subfamily D member 2)
- ABCD3 (ATP binding cassette subfamily D member 3)
- ABCD4 (ATP binding cassette subfamily D member 4)
- ABCG2A (ATP binding cassette subfamily G member 2A)
- FABP4 (fatty acid binding protein 4)
- MFSD2A (MFSD2 lysolipid transporter A, lysophospholipid)
- MPC1 (mitochondrial pyruvate carrier 1)
- MPC1L (mitochondrial pyruvate carrier 1 like)
- MPC2 (mitochondrial pyruvate carrier 2)
- SLC16A12 (solute carrier family 16 member 12)
- SLC17A5 (solute carrier family 17 member 5)
- SLC22A13 (solute carrier family 22 member 13)
- SLC27A1 (solute carrier family 27 member 1)
- SLC27A4 (solute carrier family 27 member 4)
- SLC27A5 (solute carrier family 27 member 5)
- SLC27A6 (solute carrier family 27 member 6)
- SLC2A1 (solute carrier family 2 member 1)
- SLC5A12 (solute carrier family 5 member 12)
- SLC5A6 (solute carrier family 5 member 6)
- SLC5A8 (solute carrier family 5 member 8)
- SLC6A8 (solute carrier family 6 member 8)
- TSPO2 (translocator protein 2)
- UCP2 (uncoupling protein 2)

Identifier: GO:0008028
Parent terms: is a carboxylic acid transmembrane transporter activity
Child terms with annotated genes: creatine transmembrane transporter activity (3); lactate transmembrane transporter activity (5); uronic acid transmembrane transporter activity (1); biotin transmembrane transporter activity (3); pantothenate transmembrane transporter activity (1); fatty acid transmembrane transporter activity (13); pyruvate transmembrane transporter activity (5); nicotinate transmembrane transporter activity (2); monocarboxylate:sodium symporter activity (3); 5-aminolevulinic acid transmembrane transporter activity (1)
